E2F1 (Homo sapiens): relations recorded in curated interaction databases (part 2 of 2)

E2F1 interacts with MIR17HG (BIND) [PMID 11799067]; MKI67 (BIND) [PMID 10766737, 11799067]; MKLN1 (IntAct) [PMID 34591642]; MKNK1 (BIND) [PMID 12808131]; MKRN2 (BIND/BioGRID) [PMID 10766737, 11799067, 32460013]; MLH1 (BIND) [PMID 10766737, 11799067, 12808131]; MME (BIND) [PMID 10766737, 11799067]; MMP1 (BIND) [PMID 11799067, 15574337]; MMP14 (BIND) [PMID 11799067, 15706352, 15731768]; MNAT1 (HPRD) [PMID 10428966]; MOCS3 (BIND) [PMID 12808131]; MORC2 (BIND) [PMID 11799066, 11799067]; MOV10 (BioGRID) [PMID 22658674]; MPHOSPH6 (BIND) [PMID 12808131]; MPV17 (BIND) [PMID 11799067, 15619620]; MRPL23 (BIND) [PMID 11799067, 15574337]; MRPL47 (IntAct) [PMID 34591642]; MRTO4 (BIND) [PMID 12808131]; MSH2 (BIND) [PMID 11799067, 12808131, 15619620]; MSH6 (BIND) [PMID 11799067, 15619620]; MSX2 (BIND) [PMID 15706352]; MT1G (BIND) [PMID 15735762]; MTA1 (BioGRID) [PMID 30867845]; MTAP (BIND) [PMID 11799067]; MTCP1 (BIND) [PMID 11799066, 11799067].
E2F1 interacts with MTHFD1 (BIND) [PMID 12808131]; MTMR1 (BIND) [PMID 11799066, 11799067]; MTO1 (BIND) [PMID 11799066, 11799067]; MTUS1 (BIND) [PMID 11799067, 15706352]; MXI1 (BIND) [PMID 10766737, 11799067]; MYBL2 (BIND/BioGRID) [PMID 10766737, 11799067, 12748276]; MYC (BIND/BioGRID) [PMID 7892279, 11799067, 12629508, 15706352, 32140074]; MYCBP2 (BIND) [PMID 11799067]; NAA35 (BIND) [PMID 11799067]; NAB2 (BIND) [PMID 11799066, 11799067]; NAGK (BIND) [PMID 12808131]; NAGPA (BIND) [PMID 12808131]; NAP1L4 (BIND) [PMID 12808131]; NBN (BioGRID) [PMID 21512314, 30733337]; NBR1 (BIND) [PMID 12808131]; NBR2 (BIND) [PMID 10766737, 11799066, 11799067]; NCAM1 (BIND) [PMID 11799067, 15574337]; NCAPG (BIND) [PMID 12808131]; NCBP3 (IntAct) [PMID 34591642]; NCOA3 (BIND/IntAct/DIP/BioGRID/HPRD) [PMID 15169882, 16648476, 16938873]; NCOA4 (BIND) [PMID 10766737, 11799067]; NCOA6 (BioGRID/HPRD) [PMID 14638867]; NCOR2 (BIND/IntAct/BioGRID) [PMID 11799066, 11799067, 20195357]; NDC80 (BIND) [PMID 11799066, 11799067, 12808131]; NDN (BioGRID/HPRD) [PMID 9422723, 14593116].
E2F1 interacts with NDUFA6 (BIND) [PMID 12808131]; NDUFB6 (BIND) [PMID 11799067]; NDUFS3 (BIND) [PMID 12808131]; NDUFS6 (BIND) [PMID 12808131]; NEDD8 (BIND) [PMID 12629508]; NEK1 (BIND) [PMID 11799067]; NEK8 (BIND) [PMID 10766737, 11799066, 11799067]; NEO1 (BIND) [PMID 11799066, 11799067]; NFIL3 (BIND) [PMID 11799067]; NFKB1 (DIP/BioGRID/HPRD) [PMID 9368006]; NFKB2 (BIND) [PMID 10766737, 11799067]; NFKBIL1 (BIND) [PMID 12808131]; NFS1 (BIND) [PMID 10766737, 11799067]; NFYC (BIND) [PMID 12808131]; NGRN (IntAct) [PMID 20195357]; NHERF1 (IntAct) [PMID 34591642]; NKX6-1 (BIND) [PMID 12629508]; NOC3L (BIND) [PMID 10766737, 11799067]; NONO (BIND) [PMID 12808131]; NOP16 (IntAct/BioGRID) [PMID 35140242]; NOP56 (BIND) [PMID 10766737, 11799067]; NPAT (BIND) [PMID 12808131]; NPDC1 (BioGRID/HPRD) [PMID 9181131, 11042687]; NPM1 (BIND/BioGRID) [PMID 15706352, 24608861]; NPY (BIND) [PMID 11799067].
E2F1 interacts with NR4A3 (BIND) [PMID 12808131]; NR5A2 (BIND) [PMID 11799066, 11799067, 15706352, 15731768]; NRDC (BIND) [PMID 12808131]; NRIP1 (BioGRID) [PMID 20410059, 22629304]; NSMCE3 (BioGRID) [PMID 14593116]; NTS (BIND) [PMID 11799066, 11799067]; NUBP2 (BIND) [PMID 12808131]; NUCB2 (BIND) [PMID 12808131]; NUDT6 (BIND) [PMID 12808131]; NUP153 (BIND) [PMID 12808131]; NUP50 (BIND) [PMID 12808131]; NUP54 (BIND) [PMID 12808131]; NUP62 (BIND) [PMID 12808131]; NUP98 (BIND) [PMID 11799067, 15574337]; NXF1 (BioGRID) [PMID 22658674]; OAZ2 (BIND) [PMID 12629508]; OCA2 (BIND) [PMID 11799066, 11799067]; ONECUT1 (BIND) [PMID 14988562]; OSGEPL1 (BIND) [PMID 11799067, 15619620]; OSTM1 (BIND) [PMID 11799066, 11799067]; P4HA2 (BIND) [PMID 15706352]; PA2G4 (BIND/IntAct) [PMID 11268000, 12808131]; PAPPA (BIND) [PMID 11799067]; PARP1 (BIND/IntAct/DIP/BioGRID/HPRD) [PMID 11799066, 11799067, 14627987, 15706352, 15731768, 20133863]; PARP2 (BIND) [PMID 12808131].
E2F1 interacts with PAWR (IntAct) [PMID 18660514]; PBK (BIND) [PMID 11799067, 12808131, 15706352]; PC (BIND) [PMID 11799067, 15574337]; PCBP1 (BIND) [PMID 11799067, 15619620]; PCCA (BIND) [PMID 11799067]; PCDHGA7 (BIND) [PMID 15706352]; PCGF6 (BioGRID) [PMID 24981860]; PCLAF (BIND) [PMID 12808131]; PCLO (BIND) [PMID 11799067]; PCM1 (BIND) [PMID 12808131]; PDE10A (BIND) [PMID 11799066, 11799067]; PDE6A (BIND) [PMID 12808131]; PDE6D (BIND) [PMID 12808131]; PDGFC (BIND) [PMID 11799067]; PDLIM4 (BIND) [PMID 15706352]; PEG10 (BIND) [PMID 11799067]; PELI2 (BIND) [PMID 11799067, 15706352, 15731768]; PELO (BIND) [PMID 12808131]; PENK (BIND) [PMID 11799067, 15706352]; PEX19 (BIND) [PMID 11799066, 11799067, 15706352, 15731768]; PEX3 (BIND) [PMID 12808131]; PFDN5 (BIND) [PMID 11799066, 11799067]; PFKP (BIND) [PMID 10766737, 11799067]; PHB1 (DIP/BioGRID/HPRD) [PMID 10523633, 12065415, 14500729, 14637159, 15141164]; PHB2 (BIND) [PMID 12808131].
E2F1 interacts with PHF12 (IntAct/BioGRID) [PMID 35140242]; PHF8 (IntAct/DIP) [PMID 20622854]; PHKG2 (BIND) [PMID 12808131]; PI4KB (BIND) [PMID 11799066, 11799067, 15706352, 15731768]; PIAS1 (BIND) [PMID 12808131]; PIK3AP1 (BIND) [PMID 10766737, 11799067]; PIK3R5 (BIND) [PMID 10766737, 11799066, 11799067]; PIN1 (BIND) [PMID 12808131]; PINK1 (BIND) [PMID 11799066, 11799067, 15706352, 15731768]; PIP5K1A (BIND) [PMID 11799066, 11799067, 15706352, 15731768]; PIP5K1B (BIND) [PMID 11799067]; PISD (BIND) [PMID 11799066, 11799067]; PKD1L1 (BIND) [PMID 11799067]; PKD2 (BIND) [PMID 11799067]; PKDREJ (HPRD) [PMID 9780002]; PKIB (BioGRID) [PMID 12748276]; PLA2G6 (BIND) [PMID 12808131]; PLAA (BIND) [PMID 11799067]; PLCB1 (BIND) [PMID 10766737, 11799067]; PLEKHB1 (BIND) [PMID 11799067, 15574337]; PLOD3 (BIND) [PMID 12808131]; PLPP3 (BIND) [PMID 11799066, 11799067, 15706352, 15731768]; PLS1 (IntAct) [PMID 34591642]; PMAIP1 (BIND) [PMID 11799066, 11799067]; PML (BioGRID) [PMID 24608861].
E2F1 interacts with PMS2 (BIND) [PMID 11799067]; PNP (BIND) [PMID 11799067, 15706352, 15731768]; POGZ (BIND) [PMID 11799066, 11799067, 15706352, 15731768]; POLA1 (BIND) [PMID 11799066, 11799067]; POLD1 (BIND) [PMID 12808131]; POLR1B (BIND) [PMID 12808131]; POLR1C (BIND) [PMID 12808131]; POLR2K (BIND) [PMID 12808131]; POLR3G (BIND) [PMID 12808131]; POLR3K (BIND) [PMID 12808131]; POP7 (BIND) [PMID 12808131]; POPDC2 (BIND) [PMID 10766737, 11799067]; POT1 (BIND) [PMID 11799067]; POU4F3 (BIND) [PMID 15706352]; PPARA (BIND) [PMID 11799066, 11799067]; PPIA (BIND) [PMID 11799067, 12808131]; PPP1R12A (BIND) [PMID 12808131]; PPP1R13B (BIND) [PMID 11799067, 15706352, 15731768]; PPP1R3D (BIND) [PMID 12808131]; PPP6C (BIND) [PMID 12808131]; PPT2 (BIND) [PMID 12629508]; PRCP (BIND) [PMID 11799067, 15574337]; PRDM2 (BioGRID) [PMID 9223517]; PRDX4 (BIND) [PMID 11799066, 11799067]; PREP (BIND) [PMID 12808131].
E2F1 interacts with PRICKLE4 (BIND) [PMID 11799066, 11799067]; PRKCSH (BIND) [PMID 12808131]; PRKDC (BIND) [PMID 12808131]; PRMT2 (IntAct/BioGRID/HPRD) [PMID 16616919]; PRMT5 (BIND/IntAct) [PMID 12808131, 22327218]; PRR20C (BIND) [PMID 11799067]; PRR20E (BIND) [PMID 11799067]; PRR3 (BIND) [PMID 12808131]; PSAT1 (BIND) [PMID 12808131]; PSCA (BIND) [PMID 11799067, 15706352]; PSEN2 (BIND) [PMID 11799066, 11799067, 15706352, 15731768]; PSMA1 (BIND) [PMID 12808131]; PSMA4 (BIND) [PMID 11799066, 11799067]; PSMB4 (BIND) [PMID 11799066, 11799067, 15706352, 15731768]; PSMB8 (BIND) [PMID 12808131]; PSMC3IP (BIND) [PMID 12808131]; PSMC5 (BIND) [PMID 12808131]; PSMD14 (BioGRID) [PMID 26510456, 30590814, 33456565]; PSMD4 (BIND) [PMID 11799066, 11799067, 15706352, 15731768]; PSMD5 (BIND) [PMID 11799067]; PSMD7 (BIND) [PMID 12808131]; PSMG1 (BIND) [PMID 12808131]; PSMG2 (BIND) [PMID 11799066, 11799067, 12808131]; PTDSS1 (BIND) [PMID 12808131]; PTEN (BioGRID) [PMID 29108454].
E2F1 interacts with PTGES3 (BIND) [PMID 12808131]; PTGS2 (BIND) [PMID 11799066, 11799067, 15706352, 15731768]; PTOV1 (BIND) [PMID 12808131]; PTPA (BIND) [PMID 11799067]; PTPN1 (BIND) [PMID 10766737, 11799067]; PTPN11 (BioGRID) [PMID 27720894]; PTPN13 (BIND) [PMID 11799067]; PTPN14 (IntAct) [PMID 11713253]; PTPN4 (BIND) [PMID 11799067, 12629508, 15619620]; PTPRD (BIND) [PMID 11799067]; PTPRG (BIND) [PMID 10766737, 11799067]; PURA (BioGRID/HPRD) [PMID 10597240, 15517862]; PVT1 (BIND) [PMID 11799067, 15706352]; PXK (BIND) [PMID 10766737, 11799067]; PYGM (BIND) [PMID 11799067, 15574337]; RAB11A (BIND) [PMID 12808131]; RAB34 (BIND) [PMID 10766737, 11799066, 11799067]; RAB8A (BIND) [PMID 12808131]; RAD50 (BIND) [PMID 15706352]; RAD51 (BIND) [PMID 12629508]; RAD54L (BIND) [PMID 11799066, 11799067, 12808131, 15706352, 15731768]; RAD9A (BIND) [PMID 12808131]; RALY (IntAct) [PMID 34591642]; RANBP3 (BIND) [PMID 12808131]; RAP2C (BIND) [PMID 11799066, 11799067].
E2F1 interacts with RARA (BioGRID) [PMID 24608861]; RARB (BIND) [PMID 10766737, 11799067]; RASAL1 (BIND) [PMID 11799066, 11799067]; RASGRP2 (BIND) [PMID 11799067, 15574337]; RB1 (BIND/IntAct/DIP/BioGRID/HPRD) [PMID 1388726, 1638634, 7739537, 7828850, 7958924, 8230483 and 67 more]; RBBP4 (BioGRID) [PMID 10734134]; RBBP8 (BIND) [PMID 12808131]; RBL1 (BIND/IntAct/BioGRID/HPRD) [PMID 1530885, 8230483, 8458319, 8657117, 9501179, 10766737 and 8 more]; RBL2 (BIND/IntAct/BioGRID) [PMID 7892279, 12096339, 12401786, 34591642]; RBM17 (IntAct) [PMID 34591642]; RBM39 (BIND) [PMID 10766737, 11799067]; RBM4 (BIND) [PMID 12808131]; RBMS3 (BIND) [PMID 10766737, 11799067]; RBSN (BIND) [PMID 10766737, 11799067]; RECQL (BIND) [PMID 12808131]; RELA (BIND) [PMID 11799067, 15574337]; RET (BIND) [PMID 10766737, 11799067]; RFC1 (BIND) [PMID 11799067, 12808131]; RFC3 (BIND) [PMID 12808131]; RFX5 (BIND) [PMID 11799066, 11799067, 15706352, 15731768]; RFXAP (BIND) [PMID 11799067]; RGS16 (BIND) [PMID 12808131]; RGS4 (BIND) [PMID 11799066, 11799067, 15706352, 15731768]; RHEB (BIND) [PMID 12808131]; RHOBTB3 (BIND) [PMID 15706352].
E2F1 interacts with RIC1 (BIND) [PMID 11799067]; RING1 (IntAct/BioGRID) [PMID 11583618, 27705803]; RIOK1 (BIND) [PMID 11799066, 11799067]; RIOK3 (BIND) [PMID 11799066, 11799067]; RIT2 (BIND) [PMID 11799066, 11799067]; RLN1 (BIND) [PMID 12808131]; RLN2 (BIND) [PMID 12808131]; RNF126 (BioGRID) [PMID 26234677]; RNF144A (BioGRID) [PMID 12411495]; RNF4 (BIND) [PMID 12808131]; RNGTT (BIND) [PMID 11799066, 11799067]; RNH1 (IntAct) [PMID 34591642]; RNPS1 (BIND) [PMID 12808131]; RPL10 (BIND) [PMID 11799066, 11799067]; RPL18 (BIND) [PMID 12808131]; RPL21 (IntAct) [PMID 34591642]; RPL23A (BIND) [PMID 10766737, 11799067]; RPL27 (IntAct) [PMID 34591642]; RPL27A (IntAct) [PMID 34591642]; RPL32 (BIND) [PMID 12808131]; RPL34 (IntAct/BioGRID) [PMID 35140242]; RPL36A (IntAct) [PMID 34591642]; RPL36AL (IntAct) [PMID 34591642]; RPL39 (BIND) [PMID 11799066, 11799067]; RPRM (BIND) [PMID 11799067, 15619620].
E2F1 interacts with RPS15 (BIND) [PMID 12808131]; RPS17 (BIND) [PMID 12808131]; RPS20 (BIND) [PMID 12808131]; RPS5 (BIND) [PMID 12808131]; RPS6KA4 (IntAct) [PMID 34591642]; RPS6KA5 (BIND) [PMID 12808131]; RPS8 (IntAct) [PMID 34591642]; RRAS (BIND) [PMID 12808131]; RRM1 (BIND) [PMID 11799067, 15574337]; RRM2 (IntAct) [PMID 34591642]; RRM2B (BIND) [PMID 11799067, 15706352]; RRP1B (IntAct) [PMID 20040599]; RTN3 (BIND) [PMID 12808131]; RXYLT1 (BIND) [PMID 12808131]; S100A4 (BIND) [PMID 11799066, 11799067, 15706352, 15731768]; SAE1 (BIND) [PMID 12808131]; SAFB (BIND) [PMID 12629508]; SAMD13 (BIND) [PMID 11799066, 11799067, 15706352, 15731768]; SAMHD1 (IntAct) [PMID 34591642]; SAP30 (BIND) [PMID 12808131]; SCARA5 (BIND) [PMID 11799067, 15706352]; SCD (BIND) [PMID 12808131]; SCHIP1 (BIND) [PMID 10766737, 11799067]; SCIN (BIND) [PMID 11799067]; SCML2 (BIND) [PMID 12808131].
E2F1 interacts with SCO1 (BIND) [PMID 12808131]; SEC62 (BIND) [PMID 12808131]; SEC63 (BIND) [PMID 11799066, 11799067]; SELENBP1 (BIND) [PMID 11799066, 11799067, 15706352, 15731768]; SERF2 (BIND) [PMID 11799066, 11799067]; SERPINA1 (BIND) [PMID 11799067, 15706352, 15731768]; SERPINB5 (BIND) [PMID 11799066, 11799067]; SERPINB8 (BIND) [PMID 11799066, 11799067]; SERPINE1 (BIND) [PMID 11799067]; SERTAD2 (HPRD) [PMID 11331592]; SERTAD3 (BIND) [PMID 12808131]; SETD1A (IntAct/DIP) [PMID 20622854]; SETD7 (BioGRID) [PMID 20603083, 21320024, 22836579]; SF1 (BIND) [PMID 11799067, 15574337]; SFI1 (BIND) [PMID 11799066, 11799067]; SFPQ (BIND) [PMID 12808131]; SGF29 (IntAct/BioGRID) [PMID 35140242]; SGK1 (BIND) [PMID 11799066, 11799067]; SHC1 (BIND) [PMID 11799066, 11799067, 15706352, 15731768]; SHQ1 (BIND) [PMID 10766737, 11799067]; SIPA1L1 (BIND) [PMID 11799067, 15706352, 15731768]; SIRT1 (IntAct/BioGRID) [PMID 16892051, 19188449, 24112038]; SKP2 (BioGRID/HPRD) [PMID 10559858, 12097298, 16170383, 17471231, 23868976, 27720894]; SLC10A3 (BIND) [PMID 11799066, 11799067]; SLC12A2 (BIND) [PMID 12808131].
E2F1 interacts with SLC1A2 (BIND) [PMID 11799067, 15574337]; SLC1A5 (BIND) [PMID 12808131]; SLC22A18 (BIND) [PMID 12629508]; SLC22A4 (BIND) [PMID 15706352]; SLC22A5 (BIND) [PMID 15706352]; SLC25A17 (BIND) [PMID 12808131]; SLC25A19 (BIND) [PMID 10766737, 11799066, 11799067]; SLC25A40 (BIND) [PMID 12808131]; SLC2A5 (BIND) [PMID 11799066, 11799067, 15706352, 15731768]; SLC35F6 (BIND) [PMID 11799067, 15619620]; SLC39A8 (BIND) [PMID 12808131]; SLC3A2 (BIND) [PMID 11799067, 15574337]; SLC6A5 (BIND) [PMID 11799067, 15574337]; SLCO4A1 (BIND) [PMID 10766737, 11799067]; SLPI (BIND) [PMID 12808131]; SMARCA2 (BioGRID/HPRD) [PMID 9326598, 17255939]; SMARCA4 (IntAct/HPRD) [PMID 17255939, 34591642]; SMARCA5 (BIND) [PMID 12629508]; SMARCC1 (HPRD) [PMID 17255939]; SMC1A (BIND) [PMID 12808131]; SMC3 (BIND) [PMID 12808131]; SNAP29 (BIND) [PMID 11799066, 11799067]; SNRNP40 (BIND) [PMID 12808131]; SNRPA (BIND) [PMID 12808131]; SNRPC (BIND) [PMID 12629508].
E2F1 interacts with SNRPD3 (BIND) [PMID 12808131]; SNRPF (BIND) [PMID 11799066, 11799067]; SNX1 (BIND) [PMID 11799066, 11799067]; SNX27 (BIND) [PMID 11799066, 11799067, 15706352, 15731768]; SNX3 (BIND) [PMID 11799066, 11799067, 12808131]; SNX5 (BIND) [PMID 12808131]; SOAT2 (BIND) [PMID 11799066, 11799067]; SOX7 (BIND) [PMID 12629508]; SP1 (BIND/IntAct/BioGRID/HPRD) [PMID 8657141, 8657142, 10409740, 10547281, 11799066, 11799067]; SP110 (BIND) [PMID 11799067, 15619620]; SP2 (BioGRID/HPRD) [PMID 10547281]; SP3 (BioGRID/HPRD) [PMID 10547281]; SP4 (BIND/BioGRID/HPRD) [PMID 10547281, 12808131]; SPAG4 (BIND) [PMID 10766737, 11799067]; SPATA13 (BIND) [PMID 11799067]; SPEG (BIND) [PMID 11799067, 15619620]; SPI1 (BIND) [PMID 11799067, 15574337]; SPIB (BioGRID) [PMID 12748276]; SPRR1A (BIND) [PMID 11799066, 11799067, 15706352, 15731768]; SPTLC2 (BIND) [PMID 12808131]; SQSTM1 (BIND) [PMID 12808131]; SRC (BIND) [PMID 10766737, 11799067]; SREBF1 (BIND) [PMID 10766737, 11799066, 11799067]; SRPRA (BIND) [PMID 12629508]; SRSF1 (BIND) [PMID 12808131].
E2F1 interacts with SRSF11 (BIND) [PMID 12808131]; SRSF2 (BIND) [PMID 12808131]; SSR3 (BIND) [PMID 10766737, 11799067, 12808131]; ST7 (BIND) [PMID 11799067]; STAG2 (BIND) [PMID 11799066, 11799067]; STAM (BIND) [PMID 12808131]; STAR (BIND) [PMID 11799067, 15706352]; STAT1 (IntAct/BioGRID) [PMID 20195357]; STAT3 (IntAct/HPRD) [PMID 17255939, 34591642]; STEAP2 (BIND) [PMID 11799067]; STK11IP (BIND) [PMID 11799067, 15619620]; STK19 (BIND) [PMID 12808131]; STOML1 (IntAct/BioGRID) [PMID 20195357]; STUB1 (BIND) [PMID 12808131]; STYXL1 (BIND) [PMID 11799067]; SUCLA2 (BIND) [PMID 12808131]; SUCLG1 (BIND) [PMID 12808131]; SUGP1 (IntAct) [PMID 34591642]; SUPT16H (BIND) [PMID 12808131]; SUPT5H (BIND) [PMID 12808131]; SUSD2 (BIND) [PMID 11799066, 11799067]; SYK (BIND) [PMID 11799067]; SYT8 (BIND) [PMID 11799067, 15574337]; SYTL5 (BIND) [PMID 11799066, 11799067]; TADA2A (IntAct/BioGRID) [PMID 35140242].
E2F1 interacts with TADA3 (BIND/IntAct/BioGRID) [PMID 10766737, 11799067, 35140242]; TAF2 (BIND) [PMID 12808131]; TAF7 (BIND) [PMID 15706352]; TAOK1 (BIND) [PMID 10766737, 11799066, 11799067]; TASOR2 (BIND) [PMID 10766737, 11799067]; TBC1D1 (BIND) [PMID 11799067]; TBC1D3 (BIND) [PMID 10766737, 11799066, 11799067]; TBL1X (BIND) [PMID 11799066, 11799067]; TBP (DIP/BioGRID) [PMID 8255752, 9400991, 17111193]; TBX3 (BIND) [PMID 11799066, 11799067]; TBXAS1 (BIND) [PMID 11799067]; TCF12 (BIND) [PMID 11799066, 11799067]; TCF19 (BIND) [PMID 12808131]; TCF7 (BIND) [PMID 15706352]; TCF7L2 (BIND) [PMID 10766737, 11799067]; TCN1 (BIND) [PMID 11799067, 15574337]; TDG (BIND) [PMID 12808131]; TDO2 (BIND) [PMID 12808131]; TEAD3 (BioGRID) [PMID 12748276]; TEDC1 (BIND) [PMID 11799067, 15706352, 15731768]; TES (BIND) [PMID 11799067]; TESK2 (BIND) [PMID 12808131]; TFDP1 (BIND/IntAct/DIP/BioGRID/HPRD) [PMID 7739537, 7892279, 8405995, 8657117, 8816798, 8832394 and 19 more]; TFDP2 (IntAct/DIP/BioGRID) [PMID 7739537, 8755520, 9501179, 9704927, 26186194, 28514442 and 3 more]; TFEB (BIND) [PMID 11799066, 11799067].
E2F1 interacts with TFRC (BIND) [PMID 12808131]; TGFBR2 (BIND) [PMID 10766737, 11799067]; TGM3 (BIND) [PMID 10766737, 11799067]; TGOLN2 (BIND) [PMID 12808131]; THOC2 (BIND) [PMID 11799066, 11799067]; THRAP3 (BIND) [PMID 12808131]; TIAM1 (BIND) [PMID 12808131]; TIMM44 (BIND) [PMID 12808131]; TIMP1 (BIND) [PMID 11799066, 11799067]; TIMP3 (BIND) [PMID 11799066, 11799067]; TK1 (IntAct) [PMID 20040599]; TKTL1 (BIND) [PMID 11799066, 11799067]; TM2D3 (BIND) [PMID 11799066, 11799067]; TM4SF4 (BIND) [PMID 10766737, 11799067]; TM9SF2 (BIND) [PMID 12808131]; TM9SF3 (BIND) [PMID 10766737, 11799067]; TMED1 (BIND) [PMID 12808131]; TMED10 (BIND) [PMID 12808131]; TMEFF1 (BIND) [PMID 11799067]; TMEM11 (BIND) [PMID 12808131]; TMEM187 (BIND) [PMID 11799066, 11799067]; TMEM41B (BIND) [PMID 11799067, 15574337]; TMPO (BIND) [PMID 12808131]; TNC (BIND) [PMID 11799067]; TNF (BIND) [PMID 11799066, 11799067].
E2F1 interacts with TNFAIP3 (BIND) [PMID 11799066, 11799067]; TNFRSF10B (BIND) [PMID 11799067, 15706352]; TNFSF18 (BIND) [PMID 11799066, 11799067, 15706352, 15731768]; TNPO1 (BIND) [PMID 12808131]; TNS1 (BIND) [PMID 11799067, 15619620]; TOM1 (BIND) [PMID 11799066, 11799067]; TOMM7 (BIND) [PMID 12808131]; TOP2A (BIND) [PMID 12808131]; TOPBP1 (BIND/IntAct/DIP/BioGRID/HPRD) [PMID 10766737, 11799067, 12697828, 12808131, 14576432, 14576433 and 4 more]; TOPORS (BIND) [PMID 11799067]; TOR3A (BIND) [PMID 12808131]; TP53 (BIND/BioGRID/HPRD) [PMID 8557038, 11739724, 16037820, 24076372]; TP53BP1 (BIND/BioGRID) [PMID 8896460, 11799066, 11799067]; TP53BP2 (BIND) [PMID 11799066, 11799067, 15706352, 15731768]; TP53I3 (BIND) [PMID 11799067, 15619620]; TP53INP1 (BIND) [PMID 11799067, 15706352]; TRAF3 (BIND) [PMID 11799067, 15706352, 15731768]; TRAF5 (BIND) [PMID 11799066, 11799067, 15706352, 15731768]; TRAM1 (BIND) [PMID 12808131]; TRERF1 (BIND) [PMID 11799066, 11799067]; TREX1 (BIND) [PMID 10766737, 11799067]; TRIM13 (BIND) [PMID 11799067]; TRIM16 (IntAct/BioGRID) [PMID 20729920]; TRIM24 (BIND) [PMID 12808131]; TRIM25 (BIND) [PMID 12808131].
E2F1 interacts with TRIM28 (BioGRID) [PMID 17704056, 22496453]; TRIM33 (BIND) [PMID 12808131]; TRIM36 (HPRD) [PMID 16360038]; TRIM5 (BIND) [PMID 11799067, 15574337]; TRIM55 (BIND) [PMID 11799067, 15706352]; TRIM58 (BIND) [PMID 11799066, 11799067, 15706352, 15731768]; TRIM6 (BIND) [PMID 11799067, 15574337]; TRIT1 (BIND) [PMID 12808131]; TRMT13 (BIND) [PMID 12808131]; TRMT6 (BIND) [PMID 10766737, 11799067]; TRRAP (BIND/IntAct/BioGRID/HPRD) [PMID 9708738, 11418595, 11799067, 18542057]; TSFM (IntAct) [PMID 34591642]; TSGA10 (BIND) [PMID 11799067, 15619620]; TSPAN32 (BIND) [PMID 11799067, 15574337]; TSPO (BIND) [PMID 11799066, 11799067]; TTC33 (BIND) [PMID 12808131]; TTF1 (BIND) [PMID 11799067]; TUBA4A (IntAct) [PMID 20195357]; TUBG1 (BIND) [PMID 12808131]; TUBGCP3 (BIND) [PMID 12808131]; TUFT1 (BIND) [PMID 11799066, 11799067, 15706352, 15731768]; TULP3 (BIND) [PMID 12808131]; U2SURP (IntAct) [PMID 34591642]; UBA2 (BIND) [PMID 12808131]; UBC (BioGRID) [PMID 17630509].
E2F1 interacts with UBE2D3 (BIND) [PMID 12808131]; UBE2G2 (BIND) [PMID 12808131]; UBE2N (BIND) [PMID 12808131]; UBE3A (BioGRID) [PMID 28074012]; UBN1 (BioGRID) [PMID 23602572]; UBQLN1 (BIND) [PMID 12808131]; UBXN1 (IntAct) [PMID 20195357]; UCHL1 (BIND) [PMID 12808131]; UCHL5 (BioGRID) [PMID 26396186]; UHRF2 (BioGRID) [PMID 23833190]; ULBP1 (BIND) [PMID 12808131]; ULBP3 (BIND) [PMID 11799066, 11799067]; UMPS (BIND) [PMID 12808131]; UPP1 (IntAct) [PMID 34591642]; UQCC1 (BIND) [PMID 10766737, 11799067]; USH2A (BIND) [PMID 15735762]; USP1 (BIND) [PMID 12808131]; USP11 (BioGRID) [PMID 34044068]; USP4 (BIND) [PMID 12808131]; USPL1 (BIND) [PMID 12808131]; UVRAG (BIND) [PMID 11799067, 15574337]; UXT (BIND) [PMID 12629508]; VAMP1 (BIND) [PMID 12808131]; VAPB (BIND) [PMID 12808131]; VGF (BIND) [PMID 11799067].
E2F1 interacts with VHL (BIND/BioGRID) [PMID 10766737, 11799067, 24112038]; VIM (BIND) [PMID 10766737, 11799067]; VPS29 (BIND) [PMID 12808131]; VPS72 (BIND) [PMID 11799066, 11799067, 15706352, 15731768]; VTA1 (IntAct) [PMID 34591642]; WBP11 (BIND) [PMID 12808131]; WDHD1 (BIND) [PMID 11799067, 15706352, 15731768]; WDR19 (BIND) [PMID 11799067]; WDR37 (BIND) [PMID 12808131]; WEE1 (BIND) [PMID 11799067, 15574337]; WIZ (IntAct) [PMID 34591642]; WNK1 (BIND) [PMID 11799066, 11799067]; WNT2B (BIND) [PMID 12808131]; WRNIP1 (BIND) [PMID 11799066, 11799067]; XBP1 (BIND) [PMID 11799066, 11799067]; XIAP (BIND/BioGRID) [PMID 11799066, 11799067, 21653699, 25216527]; XK (BIND) [PMID 12808131]; XPA (BIND) [PMID 11799067]; XPR1 (BIND) [PMID 11799066, 11799067, 15706352, 15731768]; XRCC5 (BIND) [PMID 12808131]; XRCC6 (BIND) [PMID 11799066, 11799067, 12808131]; YEATS2 (IntAct/BioGRID) [PMID 35140242]; YEATS4 (BIND) [PMID 12808131]; YWHAE (BIND) [PMID 12629508]; YWHAH (BIND) [PMID 11799066, 11799067, 12808131].
E2F1 interacts with YWHAQ (BioGRID) [PMID 15494392]; ZBTB48 (BIND) [PMID 12808131]; ZBTB7A (BioGRID) [PMID 31444154]; ZFAT (BIND) [PMID 11799067, 15706352]; ZFP36L1 (BIND) [PMID 12808131]; ZFPL1 (BIND) [PMID 12808131]; ZIC3 (BIND) [PMID 11799066, 11799067]; ZMPSTE24 (BIND) [PMID 12808131]; ZNF142 (BIND) [PMID 12808131]; ZNF160 (BIND) [PMID 11799066]; ZNF219 (BIND) [PMID 11799067, 15706352, 15731768]; ZNF346 (BIND) [PMID 12808131]; ZNF366 (BIND) [PMID 15706352]; ZNF410 (BIND) [PMID 12808131]; ZNF687 (BIND) [PMID 11799066, 11799067, 15706352, 15731768]; ZPR1 (BIND) [PMID 11799067, 15574337]; ZZZ3 (IntAct/BioGRID) [PMID 35140242].
E2F1 is in a complex with CCNA1 (CORUM) [PMID 7969176]; CCNA2 (CORUM) [PMID 1531040]; CDK2 (CORUM) [PMID 7969176]; CEBPE (CORUM) [PMID 12947005]; DNMT1 (CORUM) [PMID 10888886]; GABPB2 (CORUM) [PMID 11884602]; HDAC1 (CORUM) [PMID 10888886]; RB1 (IntAct/CORUM) [PMID 1531040, 10888886, 12947005, 14681455, 17380128]; RBL1 (CORUM) [PMID 1531040]; TFDP1 (IntAct/CORUM) [PMID 7969176, 11884602, 14681455].